Transcription factor: ZNF135 (zinc finger protein 135)
Species: Homo sapiens
Database: ChEA3 tissue library, liver
Content: genes co-expressed with the factor in samples of this tissue

Co-expressed genes (300):
ZNF418, ZNF610, ZNF83, AC012513.4, ZNF606, ZNF737, ZSCAN18, ZNF528, CSRNP2, SIPA1L3, ZNF91, RP11-497H16.5, ZFP28, ASTN2, ZNF431, ZNF43, TTC3, ZNF671, ZNF329, ZNF841, KLF8, CPLANE1, PBX1, ARHGAP40, FSIP2,
NEDD4, ZSCAN1, RPL5P7, ZNF827, ZNF793, CTD-2583A14.11, RP11-392E22.3, SLC35E2B, CCDC160, ZNF264, KANSL1, CYP4Z2P, ZNF880, HYDIN2, MNMIP1, ARID1A, PKNOX2, CTD-2331H12.5, ODF2L, TBC1D8B, ZNF587, SYNGAP1, ZNF256, AP000349.1, AP000349.2,
PROB1, KCTD9P5, CYTH2, MTCL2, RUNX1, ZNF532, ZNF251, TFAP2A, ZNF875, CDKL5, PLXNA3, ZNF667, DIP2A, FTO, CFAP54, TMEM212, LMX1B, CEP126, KB-1562D12.2, ZNF445, ZNF814, ORC4, GRAMD4P8, LL0XNC01-240C2.1, SLC4A8,
NRK, SRRM2, TMEM63C, GATA3, CNN2P9, EP300, CREBBP, ZNF549, CAPN13, SRCAP, ZNF8, DMRTC1, ZNF630, DNAJC10, WSB1, ARL10, SLC37A3, LLNLR-304A6.2, CTC-471F3.5, RERE, PIP4K2B, NSD3, ZNF84, SFSWAP, ZIK1,
CNKSR1, ANKRD50, INPP5J, ZNF586, ZNF419, UTRN, GSG1, TBC1D20, MAP3K12, MIPOL1, KPNA5, ZBTB4, BRAF, MRTFB, UBN2, LASP1, ASB3, ELAPOR1, LRRC56, PROCA1, CBFA2T2, ZNF625, ZNF98, CEP89, BRD1,
TMEM106A, BCL9, POLR2J3, ZNF701, CREB3L2, ARHGAP8, RBM28, TCEAL3, NCOA6, SEMA4C, KDM5B, TMSB15B, GNRHR2, DENND2A, SMG6, KAT6A, SLC15A2, ZNF154, RILPL1, APBB1, ZNF607, PPP2R3A, RASEF, KAT6B, IKBKB,
EPHA4, CYSLTR1, C4orf36, RABGAP1, PCDHGA5, RP11-452D2.2, WASH5P, ZNF711, PRR12, MYO6, KMT2C, SYNGR1, ZNF552, FCF1P7, ZNF250, LINC02210, ATP9B, ZNF577, ZNF416, AC006449.1, AC006449.2, RP11-216M21.1, ARHGEF17, AC108448.2, RP11-544A12.5,
TBC1D3P5, WDPCP, HERC2P5, SPACA6, ZNF611, TBC1D29P, HERC2P8, CTBP2P7, BAZ2B, ZNF439, PLEKHG2, ZBED4, ZNF134, KMT2D, MAGED2, GAPDHP52, VPS13B, ZNF496, ZNF677, ZNF142, C19orf18, EFS, RIMKLBP1, RAB6C, FZD7,
TXNP5, SYNE2, IRGQ, ZSCAN30, CELSR1, ZNF776, FAM222B, CTF1, SPATA31D5P, PRSS44P, ZFP30, AC006195.2, ZFP82, TULP4, ZSCAN12, ITIH6, HNRNPA1P63, OPHN1, ZNF17, ZNF626, PRR36, ANKRD17, PHF12, ZNF417, FAM241A,
H2BW2, ZMIZ1, SPACA5, ZNF229, NPEPPS, NUFIP2, ZNF609, CCDC172, DPY19L3, SPDYE4, AC006026.1, MTA3, NREP, RPS24P12, NBEAL2, CTC-559E9.9, ARHGEF34P, KRTAP5-5, PDZD2, RP11-255H23.2, TPO, TRPS1, ACBD7, ANKRD11, SUGP2,
OVOL2, AC009474.2, C3orf52, ZNF555, PCDHGB3, TPT1P6, RPAP2, TEAD2, SON, MED13L, MSL1, CLUHP10, GK5, ZFHX2, SAMTOR, SETD5, ZNF708, PARP15, ZNF93, BLTP1, TMSB4XP1, RGL2, GSE1, GALNT7, HNRNPA1P14,
FRAS1, RP11-153M7.3, ZNF391, ARFGEF3, CDK12, DNAAF9, FGF5, GGTLC1, GRIK1, CABCOCO1, PDGFB, BNIP3P27, VN1R51P, CLSTN2, FGFR1, TSPYL3, DDX50P1, ZNF362, WDFY3, CTD-2245F17.3, POLI, CTD-2046J7.1, SPTLC2, ZNF347, CACNA2D2
